Organism: Bos taurus
Source: Gene Ontology annotations
Aspect: biological process
Evidence codes: IEA electronic annotation

Genes annotated directly (3):
- TINF2 (TERF1 interacting nuclear factor 2): involved in, IEA
- POT1 (protection of telomeres 1): involved in, IEA
- ACD (ACD shelterin complex subunit and telomerase recruitment factor): involved in, IEA

Further genes annotated to more specific terms (1):
WRAP53

GO term: telomere assembly
A cellular process that results in the aggregation, arrangement and bonding together of a set of components to form a telomere at a non-telomeric double-stranded DNA end. A telomere is a terminal region of a linear chromosome that includes telomeric DNA repeats and associated proteins.
Identifier: GO:0032202
Synonyms: telomere formation
Parent terms: is a cellular component assembly; is a telomere organization
Child terms with annotated genes: telomere formation via telomerase (1)
